Organism: Homo sapiens
Source: Harmonizome dataset MiRTarBase microRNA Targets
Set type: microRNA
Association: target gene-microRNA associations from low-throughput or high-throughput microRNA targeting studies
Measurement: association by data aggregation

Genes (1):
SLC7A5

Gene list: hsa-miR-626
microRNA 626. microRNAs (miRNAs) are short (20-24 nt) non-coding RNAs that are involved in post-transcriptional regulation of gene expression in multicellular organisms by affecting both the stability and translation of mRNAs. miRNAs are transcribed by RNA polymerase II as part of capped and polyadenylated primary transcripts (pri-miRNAs) that can be either protein-coding or non-coding. The primary transcript is cleaved by the Drosha ribonuclease III enzyme to produce an approximately 70-nt stem-loop precursor miRNA (pre-miRNA), which is further cleaved by the cytoplasmic Dicer ribonuclease to generate the mature miRNA and antisense miRNA star (miRNA*) products. The mature miRNA is incorporated into a RNA-induced silencing complex (RISC), which recognizes target mRNAs through imperfect base pairing with the miRNA and most commonly results in translational inhibition or destabilization of the target mRNA. The RefSeq represents the predicted microRNA stem-loop. [provided by RefSeq, Sep 2009] (NCBI Entrez Gene Database, 693211)
Link: http://mirtarbase.mbc.nctu.edu.tw/php/detail.php?mirtid=MIRT004144
